Organism: Sus scrofa
Source: Gene Ontology annotations
Aspect: biological process
Evidence codes: IEA electronic annotation

Genes annotated directly (1):
- RGS2 (regulator of G protein signaling 2): involved in, IEA

GO term: regulation of adenylate cyclase-inhibiting adrenergic receptor signaling pathway
Any process that modulates the frequency, rate or extent of an adenylate cyclase-inhibiting adrenergic receptor signaling pathway activity. An adrenergic receptor signaling pathway is the series of molecular signals generated as a consequence of an adrenergic receptor binding to one of its physiological ligands.
Identifier: GO:0071877
Synonyms: regulation of adrenergic receptor signaling pathway; regulation of adrenergic receptor signalling pathway
Parent terms: is a regulation of G protein-coupled receptor signaling pathway
Regulates: regulates adenylate cyclase-inhibiting adrenergic receptor signaling pathway
